respiratory chain complex I
Sus scrofa, Gene Ontology annotations

Respiratory chain complex I is an enzyme of the respiratory chain. It consists of several polypeptide chains and is L-shaped, with a horizontal arm lying in the membrane and a vertical arm that projects into the matrix. The electrons of NADH enter the chain at this complex.

Identifier: GO:0045271
Synonyms: NADH dehydrogenase (ubiquinone) complex; NADH dehydrogenase complex (ubiquinone); NADH-Q oxidoreductase complex
Parent terms: is a NADH dehydrogenase complex; is a respiratory chain complex; is a transmembrane transporter complex
Aspect: cellular component
Evidence codes: IBA biological aspect of ancestor; IEA electronic annotation; ISS sequence or structural similarity

Genes annotated directly (2):
- ND4L (NADH dehydrogenase subunit 4L): part of, ISS; IBA; IEA
- NDUFB6 (NADH:ubiquinone oxidoreductase subunit B6): part of, ISS; IBA

Genes annotated directly: part of, IBA; IEA (27):
A0A8D1YIM5 LOC106507363 ND1 ND2 ND3 ND4 ND5 NDUFA1 NDUFA13 NDUFA2 NDUFA5 NDUFA7 NDUFA8 NDUFAB1 NDUFB1 NDUFB10 NDUFB4 NDUFB5 NDUFB7 NDUFB8 NDUFS1 NDUFS3 NDUFS4 NDUFS5 NDUFS6
NDUFV1 NDUFV2

Genes annotated directly: part of, IBA (8):
A0A286ZVG2 A0A286ZVX2 A0A4X1UTD2 A0A4X1VN62 A0A5G2Q8K3 A0A8W4F6P1 NDUFB11 NDUFS7

Genes annotated directly: part of, IEA; IBA (7):
- A0A8D1SQW2
- NDUFA11 (NADH:ubiquinone oxidoreductase subunit A11)
- NDUFA12 (NADH:ubiquinone oxidoreductase subunit A12)
- NDUFA3 (NADH:ubiquinone oxidoreductase subunit A3)
- NDUFA6 (NADH:ubiquinone oxidoreductase subunit A6)
- NDUFB2 (NADH:ubiquinone oxidoreductase subunit B2)
- NDUFV3 (NADH:ubiquinone oxidoreductase subunit V3)

Genes annotated directly: part of, IEA (8):
A0A8W4F6I5, A0A8W4FJ79, A0A8W4FK40, ND6, NDUFAF2, NDUFB3, NDUFC1, NDUFS2
